# tubulin binding

Organism: Bos taurus
Source: Gene Ontology annotations
Aspect: molecular function
Evidence codes: IBA biological aspect of ancestor; IDA direct assay; IEA electronic annotation; ISS sequence or structural similarity

Binding to monomeric or multimeric forms of tubulin, including microtubules.

Genes annotated directly (9):
- TTLL4 (tubulin tyrosine ligase like 4): enables, IBA; IEA
- NCALD (neurocalcin delta): enables, ISS; IBA
- GJA1 (gap junction protein alpha 1): enables, ISS; IEA
- RITA1 (RBPJ interacting and tubulin associated 1): enables, IEA; ISS; IBA
- AGBL5 (AGBL carboxypeptidase 5): enables, ISS; IBA
- BIRC5 (baculoviral IAP repeat containing 5): enables, ISS
- TPPP3 (tubulin polymerization promoting protein family member 3): enables, IEA; ISS; IBA
- TPPP (tubulin polymerization promoting protein): enables, IDA PMID:12093283; IEA; IBA
- TPPP2 (tubulin polymerization promoting protein family member 2): enables, IEA; IBA

Genes annotated directly: enables, IEA (25):
PADI6, EML2, TPR, NEFL, IFT81, CACYBP, MAP1S, CLASP1, MAPT, EML1, DAG1, CKAP5, PHF6, FYN, MAP2, MAP1A, MAP4, CEP135, PPP1R42, LRRK2, TBCC, KIF14, CLASP2, HDGFL3, ATF5

Genes annotated directly: enables, IBA (14):
- A0A3Q1LQQ1
- AGBL1 (AGBL carboxypeptidase 1)
- AGBL2 (AGBL carboxypeptidase 2)
- AGBL3 (AGBL carboxypeptidase 3)
- CPAP (centrosome assembly and centriole elongation protein)
- DLEC1 (DLEC1 cilia and flagella associated protein)
- F1N1C2
- STMN1 (stathmin 1)
- STMN3 (stathmin 3)
- STMND1 (stathmin domain containing 1)
- TBCA (tubulin folding cofactor A)
- TTLL1 (TTL family tubulin polyglutamylase complex subunit L1)
- TTLL6 (tubulin tyrosine ligase like 6)
- TTLL9 (tubulin tyrosine ligase like 9)

Further genes annotated to more specific terms (238):
SKA3, CAPN6, KIF24, FNTA, MAP6D1, CLIP3, HAUS4, MAPRE2, IFT54, TBCB, KNL1, RGS14, FHDC1, KIF1A, CCDC61, KIF5C, GAS2L3, TBCEL, B9D2, TUBGCP4, MTUS1, KIF6, IFT74, KATNAL2, JAKMIP1,
KIF1C, MTCL3, GTSE1, A0A3Q1MUD5, ARL3, CCDC88B, WHAMM, SPC24, TUBGCP3, REEP2, KIF15, RMDN2, DIAPH3, DCDC1, SAXO1, PLK1, KIF2C, PDCD5, GABARAP, MX2, KIF25, KIF2A, NDC80, MACF1, EML6,
PAK1, ABRAXAS1, F1N4G9, MAP6, MTUS2, NUSAP1, KIF20B, CCSAP, OGG1, SPAG8, CCT5, JMY, DNAI7, SKA1, KATNB1, KIF19, BCL2L11, DNM1L, NDRG1, KIF4A, DNM1, JAKMIP3, TPGS1, MAP1LC3A, MID2,
KIF17, SPEF1, CEP350, MAP1B, KIFC3, LOC132343308, MAPRE3, WASHC1, KIF11, ARHGEF2, EML4, KIF9, FEZ1, KIF12, KIF20A, FAM161A, GAS2L1, FMN1, RAD51D, KATNBL1, CFAP144, KIF18A, MTCL1, FSD1, SAXO2,
CENPF, TUBA1A, CLIP2, LOC784488, CHP1, DNM2, SVBP, HOOK1, BCAS3, CCDC69, CEP57, MAP1LC3B, KIF5A, CEP295, PAFAH1B1, CFAP157, LUZP1, KIF3C, KIF21B, TUBGCP5, CDK5R1, TBCE, KIF1B, HTT, KIF26B,
BRCA2, SACK1D, KIF26A, KIF2B, KIF3A, NEDD1, CEP70, KIF23, KIF3B, LOC614741, CETN2, DST, MAP10, TAOK1, MID1, LRPPRC, KIF13A, TRAPPC14, CENPE, EFHC1, ABRAXAS2, CENPV, DIXDC1, VASH2, MX1,
TUBGCP6, VPS41, HOOK2, MTCL2, MAST1, RP1, FAM110C, HDAC6, SPACA9, CAV3, KATNAL1, CEP44, MAPRE1, UXT, ENKD1, SPAST, STIM1, SPAG5, F1MDL7, BLOC1S2, DRC4, ARL8B, KIF22, SAXO6, NDE1,
DCX, NAV3, KIFC1, CAMSAP2, APC2, NDEL1, PRC1, KIF21A, SKA2, KIF7, KNSTRN, GAPDH, DRG1, CCDC181, GJB6, DIP2B, CEP57L1, KRIT1, KIF28, REEP4, CCP110, KIF13B, JAKMIP2, PSRC1, KIF18B,
CCSER2, SSNA1, KIF27, KIF5B, GAS2, WIPF3, DNAL1, KIF16B, GAS2L2, CCDC13, CNN3, CAMSAP1, RANBP10, SBDS, APC, SNCA, CETN3, CRIPT, TUBGCP2, B4GALT1, KIFC2, F1MFW0, MAP7D2, FTCD, WASL,
KATNA1, GIT1, SETD2, TBCD, RMDN1, HOOK3, HAUS6, STARD9, PACRG, CCDC88A, CAMSAP3, EML3, RMDN3

Identifier: GO:0015631
Parent terms: is a cytoskeletal protein binding
Child terms with annotated genes: microtubule binding (213); alpha-tubulin binding (26); gamma-tubulin binding (18); beta-tubulin binding (25)
